CP5
Caenorhabditis elegans, Alliance of Genome Resources curated wild-type expression

Male specific motor neuron in ventral cord

Identifier: WBbt:0004893
Parent terms: is a CP neuron; is a serotonergic neuron

Genes expressed here (4):
- bas-1 (Aromatic-L-amino-acid decarboxylase): (Nematoda Life Stage, in situ reporter) PMID:15287963
- srj-21 (Serpentine Receptor, class J): (Nematoda Life Stage, in situ reporter) PMID:29293491
- srj-22 (Serpentine Receptor, class J): (Nematoda Life Stage, in situ reporter) PMID:29293491
- tph-1 (Biopterin-dependent aromatic amino acid hydroxylase family profile domain-containing protein): (Nematoda Life Stage, in situ reporter) PMID:33378642
